KYSE450
Homo sapiens, Harmonizome dataset Achilles Cell Line Gene Essentiality Profiles

disease: carcinoma, squamous cell (Cell Line Ontology, CLO_0007134)

Set type: cell line
Association: gene-cell line associations by sensitivity of cell line to gene knockdown
Measurement: relative cell proliferation

Increased fitness (198):
SALL1, CDO1, SULT1C4, AKAP14, CAPS2, SEC62, FGF12, ZNF556, YBX1, MPPED1, UBE2F, HYOU1, STK38L, CDKL4, CHN1, MORC1, WDR83, ENPP6, LOC650157, MCTP2, ARHGEF15, CRELD2, PRMT6, INPP5A, PLAAT1,
CABP5, CAMK2G, POU2F3, ECD, ZIC5, MDC1, DDX17, PLA2G3, ZNF398, NFATC2, NR1H4, H2BC13, MYEF2, COX10, DCX, LTBR, NDUFB8, CHRNB2, TANK, H3C10, TFDP3, ARHGEF19, CLDN3, PLCB3, FPR3,
LPP, PCGF6, EPS15, RHOG, JAK3, RBP5, ZNF781, PRSS55, NDUFV1, PLA2G2A, SLC25A22, HIVEP1, MAGED1, MDH1, SV2B, NRGN, CASR, POU4F3, ATOH7, ZC3HC1, KRAS, POLN, PLA2G4C, ADHFE1, OR10S1,
ATR, CTSA, TUSC1, LOC652119, ZNF581, TUBB4A, LTB, TUBA3C, ZFHX3, UIMC1, PRF1, SULT1A1, AAK1, PREX1, PA2G4, ICOS, LOC390877, FXYD2, TMEM33, OVCA2, ZNF37A, ANXA8, DPYD, SREBF2, GOT2,
PPP3CA, KCNB2, SRPK1, RPN1, ARF4, KIF13B, HMGB2, BBS4, DUX3, H2BC11, CST4, TRIM23, PDP1, GPR143, GRAP, DSCAM, TNFAIP8L2-SCNM1, SLC22A12, HDAC10, PDSS1, PISD, FCGR2B, CD96, TRIM63, BCL2L11,
RDH10, GH1, CPA2, SP4, CNOT7, TRAPPC8, CES1, ZBTB16, ALS2CL, SNAPIN, ARSJ, RABL3, GUCY1B2, KCNT2, ALG5, TADA3, ZNF217, HTR1E, FMNL1, CRK, LOC93432, TPTE, APOA2, ZNF267, ALG8,
BATF2, ART5, PIGR, SLC30A7, MED4, CBX4, MKRN1, PDCL3, TNFSF11, TCF20, OSGEP, TBX5, BUB1, ZNF420, OR5M1, TAL1, LOC100653162, CNGA2, AJAP1, HAND2, H2AJ, OR8G5, GNB1L, TAS1R1, COL13A1,
DHFR, LAMB3, USP7, RAX, SLC25A13, TGFB2, FTH1P3, P2RY13, BOK, IL18R1, RUFY1, ATP8A2, TAS2R4, ABCB9, KRT85, NID1, SCYL3, RNPS1, PPARG, KAT8, MRGPRD, RHOT1, GRK4

Decreased fitness (196):
MSANTD2, TCL1A, CCNJ, BRMS1, HCFC2, UCK2, IRX3, AOC3, RNASE4, TUFT1, MMP14, POLR2K, TNPO3, PIR-FIGF, ZSCAN5A, SRD5A1, IFIT3, MMP23A, NPC1, ZNF461, CYP27C1, ZNF107, IL1RAP, MRM3, GYS1,
PZP, PPP1R8, CD99, NELL2, CHRNA4, CHRNB1, TP53BP1, BCAP29, SRGAP2, NR1I2, RNF20, PFKFB3, IDI1, NT5C2, TP73, NUMBL, CRYBB2, CYP2A13, FZD8, PPP1R2, PIN1P1, DDOST, AKR1C3, ADAM21, SLC7A5,
RRAGA, RERG, OR7G2, ZNF197, ARHGEF1, PDLIM5, SMG1, ADRA2A, ADRB3, PCDHB4, KRT1, RAB31, GSK3A, PTPN6, ZNF468, PRKACA, PAK1IP1, RSPRY1, SRY, PLRG1, REG3A, FCGR2A, S100A7A, EHBP1, CCL14,
NR2F6, STIL, METAP2, ZNF620, XRN2, CSF2RA, CCNC, SECISBP2L, CLDN18, OR2T4, HLA-DRB5, ETFDH, TMPRSS11B, PTEN, PTGDS, PTENP1, KRT24, TLX1, MARK3, GFPT2, PDILT, TAF8, DPEP2, ZNF45, ADGRG6,
CETN3, KLF10, LDLRAP1, CYP11A1, PCDHB9, MTMR1, UBL7, PPM1D, KRT12, PTGS1, PBX1, GMIP, WDR90, SERPINA4, POLR3B, UBE2L3, APOBEC3G, DDX19B, ZNF439, MFAP1, ZNF195, RRAGB, SMPDL3B, RPL23AP64, MMP23B,
TNIP1, CRYBB1, ADGRF5, OPN5, GSR, PEX11B, MECP2, RNF146, ADH1B, PMPCB, POLR2E, LYRM2, ZNF701, AIF1L, SSX1, CPQ, RCN1, LSM6, SNX15, KRT8, MBOAT7, TAF2, ARL2-SNX15, TRIM48, C17orf75,
FGD5, PGAM1, GPAT4, GVINP1, ARHGDIG, ADGRG5, NFIB, PSMB5, HRG, SMPDL3A, RSPH1, GHSR, GRIN3A, MLLT1, CWF19L1, ZNF599, ABL2, ERCC8, AP3S1, ITPK1, TSHZ1, NR4A3, PPP2R3B, ARSF, POLR2I,
MPG, UGCG, ATP1A2, IMP4, PTPRF, DDX21, FUBP1, INPP5K, POFUT1, KCNJ10, ARHGAP20, ATG4B, RPL34, GALK2, TUBB8, POLB, ADGRE5, WWP2, GABRR3, PCLO, HRK
